# hereditary spastic paraplegia 87

Organism: Rattus norvegicus
Source: Alliance of Genome Resources disease annotations
Evidence codes: IEA electronic annotation

A hereditary spastic paraplegia characterized by infantile or early childhood onset of lower limb spasticity that has material basis in homozygous or compound heterozygous mutation in the TMEM63C gene on chromosome 14q24.3.

Associated genes (1):
- Tmem63c (transmembrane protein 63c): implicated via orthology, IEA based on TMEM63C (Hsa)

Identifier: DOID:0070456
Synonyms: autosomal recessive spastic paraplegia 87; SPG87
Parent terms: is a autosomal recessive disease; is a hereditary spastic paraplegia
